# adenosylmethionine decarboxylase activity

Organism: Aspergillus nidulans FGSC A4
Source: Gene Ontology annotations
Aspect: molecular function
Evidence codes: IEA electronic annotation

Catalysis of the reaction: S-adenosyl-L-methionine + H+ = S-adenosylmethioninamine + CO2.

Genes annotated directly (1):
- ANIA_08231 (adenosylmethionine decarboxylase SPE2): enables, IEA

Identifier: GO:0004014
Synonyms: adenosyl methionine decarboxylase activity
Parent terms: is a carboxy-lyase activity
